Phenotype: Aplasia/Hypoplasia of the thymus
Species: Homo sapiens
Database: Human Phenotype Ontology gene annotations
Description: Absence or underdevelopment of the thymus.
Identifier: HP:0010515
Synonyms: Absent/small thymus; Absent/underdeveloped thymus
Parent terms: is a Abnormal thymus morphology
Child terms with annotated genes: Hypoplasia of the thymus (37); Aplasia of the thymus (9)

Genes with this phenotype in their diseases (5):
- AK2 (adenylate kinase 2): Reticular dysgenesis (ORPHA:33355, very frequent)
- ANTXR2 (ANTXR cell adhesion molecule 2): Infantile systemic hyalinosis (ORPHA:2176, very frequent)
- TBX1 (T-box transcription factor 1): 22q11.2 duplication syndrome (ORPHA:1727, occasional)
- CHD7 (chromodomain helicase DNA binding protein 7): CHARGE syndrome (OMIM:214800)
- ATM (ATM serine/threonine kinase): Ataxia-telangiectasia (ORPHA:100, very frequent)

Further genes annotated to more specific terms (39):
ADA ARVCF COMT DCLRE1C FOXN1 FREM2 G6PC3 GP1BB HIRA IL2RG JMJD1C KMT2D LTBP4 MCM10 NEK9 NSMCE3 ORAI1 PEX5 PI4KA PLXND1 POLD3 POLR1B POLR1C POLR1D POLR3A
RAG1 RAG2 RORC RREB1 SEC24C SEL1L SKIC2 SKIC3 TBX2 TCOF1 TP63 TTC7A UFD1 WAS
